Organism: Candida albicans SC5314
Source: Candida Genome Database phenotype annotations

Genes whose perturbation gives this phenotype (1):
- ATO1 (Ato1p): null, homozygous diploid, classical genetics, decreased uptake PMID:40899833

Phenotype: chemical compound accumulation: decreased (acetate)
Parent terms: is a chemical compound accumulation: decreased
